DARPP-32 Events R-HSA-180024
Homo sapiens, Enrichr library Reactome 2022

Set type: genes taking part in a curated pathway
Resource: https://reactome.org/download-data

Genes (24):
- CALM1 (calmodulin 1)
- CDK5 (cyclin dependent kinase 5)
- PDE4A (phosphodiesterase 4A)
- PDE4B (phosphodiesterase 4B)
- PDE4C (phosphodiesterase 4C)
- PDE4D (phosphodiesterase 4D)
- PPP1CA (protein phosphatase 1 catalytic subunit alpha)
- PPP1R1B (protein phosphatase 1 regulatory inhibitor subunit 1B)
- PPP2CA (protein phosphatase 2 catalytic subunit alpha)
- PPP2CB (protein phosphatase 2 catalytic subunit beta)
- PPP2R1A (protein phosphatase 2 scaffold subunit Aalpha)
- PPP2R1B (protein phosphatase 2 scaffold subunit Abeta)
- PPP2R5D (protein phosphatase 2 regulatory subunit B'delta)
- PPP3CA (protein phosphatase 3 catalytic subunit alpha)
- PPP3CB (protein phosphatase 3 catalytic subunit beta)
- PPP3CC (protein phosphatase 3 catalytic subunit gamma)
- PPP3R1 (protein phosphatase 3 regulatory subunit B, alpha)
- PRKACB (protein kinase cAMP-activated catalytic subunit beta)
- PRKACG (protein kinase cAMP-activated catalytic subunit gamma)
- PRKAR1A (protein kinase cAMP-dependent type I regulatory subunit alpha)
- PRKAR1B (protein kinase cAMP-dependent type I regulatory subunit beta)
- PRKAR2A (protein kinase cAMP-dependent type II regulatory subunit alpha)
- PRKAR2B (protein kinase cAMP-dependent type II regulatory subunit beta)
- PRKCA (protein kinase C alpha)
